GO term: BLOC-2 complex binding
Species: Rattus norvegicus
Database: Gene Ontology annotations
Description: Binding to a BLOC-2 complex, a protein complex required for the biogenesis of specialized organelles of the endosomal-lysosomal system, such as melanosomes and platelet dense granules.
Identifier: GO:0036461
Parent terms: is a protein-containing complex binding
Aspect: molecular function
Evidence codes: IEA electronic annotation; ISO sequence orthology

Genes annotated directly (1):
- Rab38 (RAB38, member RAS oncogene family): enables, IEA; ISO
